microRNA set: RXRB
Species: Homo sapiens
Database: miEAA, miRTarBase mature

microRNAs (47):
hsa-miR-4795-5p hsa-miR-4418 hsa-miR-3158-5p hsa-miR-6754-3p hsa-miR-509-5p hsa-miR-4467 hsa-miR-6885-5p hsa-miR-8072 hsa-miR-4278 hsa-miR-3180 hsa-miR-3689d hsa-miR-92a-3p hsa-miR-4716-3p hsa-miR-6077 hsa-miR-335-5p hsa-miR-3127-3p hsa-miR-320e hsa-miR-6794-5p hsa-miR-6732-5p hsa-miR-4524b-3p hsa-miR-3960 hsa-miR-26b-5p hsa-miR-4697-5p hsa-miR-4488 hsa-miR-573
hsa-miR-3180-3p hsa-miR-3196 hsa-miR-5002-3p hsa-miR-484 hsa-miR-6816-5p hsa-miR-6756-3p hsa-miR-346 hsa-miR-3173-3p hsa-miR-3616-5p hsa-miR-7854-3p hsa-miR-1237-5p hsa-miR-6769a-3p hsa-miR-6083 hsa-miR-6851-5p hsa-miR-197-3p hsa-miR-509-3-5p hsa-miR-328-5p hsa-miR-298 hsa-let-7b-5p hsa-miR-412-3p hsa-miR-6891-5p hsa-miR-6805-5p
